Organism: Macaca mulatta
Source: Gene Ontology annotations
Aspect: molecular function
Evidence codes: IEA electronic annotation

Genes annotated directly (1):
- USP18: enables, IEA

GO term: ISG15-specific peptidase activity
A thiol-dependent isopeptidase activity that cleaves ISG15 from a target protein to which it is conjugated.
Identifier: GO:0019785
Synonyms: ISG15-specific protease activity
Parent terms: is a cysteine-type peptidase activity; is a ubiquitin-like protein peptidase activity
